Compound: (S)-Propafenone
Species: Homo sapiens
Database: Probes & Drugs

Targets (15):
- ABCB1 (ATP binding cassette subfamily B member 1): cellular pActivity 6.32
- CHRM1 (cholinergic receptor muscarinic 1): biochemical pActivity 5.75
- CYP1A2 (cytochrome P450 family 1 subfamily A member 2): biochemical pActivity 5.7
- CYP2D6 (cytochrome P450 family 2 subfamily D member 6 (gene/pseudogene)): biochemical pActivity 6.5
- CYP3A4 (cytochrome P450 family 3 subfamily A member 4): biochemical pActivity 5.35
- HIF1A (hypoxia inducible factor 1 subunit alpha): biochemical pActivity 5.4
- KMT2A (lysine methyltransferase 2A): biochemical pActivity 4.8
- LMNA (lamin A/C): biochemical pActivity 6.6
- MEN1 (menin 1): biochemical pActivity 4.8
- NFO: biochemical pActivity 5.3
- NPSR1 (neuropeptide S receptor 1): biochemical pActivity 4.6
- PMP22 (peripheral myelin protein 22): biochemical pActivity 4.32
- THPO (thrombopoietin): biochemical pActivity 4.95
- TP53 (tumor protein p53): biochemical pActivity 5.4
- TSHR (thyroid stimulating hormone receptor): biochemical pActivity 4.5
